# angiogenesis involved in coronary vascular morphogenesis (GO:0060978)

Organism: Homo sapiens
Source: miEAA, GO Annotations indirect mature

microRNAs (65):
hsa-let-7b-5p hsa-let-7c-5p hsa-let-7d-5p hsa-let-7f-5p hsa-let-7g-5p hsa-miR-1-3p hsa-miR-101-3p hsa-miR-124-3p hsa-miR-128-3p hsa-miR-1283 hsa-miR-130a-3p hsa-miR-1343-3p hsa-miR-135b-5p hsa-miR-140-5p hsa-miR-142-3p hsa-miR-148a-3p hsa-miR-152-3p hsa-miR-16-5p hsa-miR-181a-5p hsa-miR-181c-5p hsa-miR-186-5p hsa-miR-199a-5p hsa-miR-202-5p hsa-miR-204-3p hsa-miR-204-5p
hsa-miR-206 hsa-miR-20a-5p hsa-miR-216a-3p hsa-miR-218-5p hsa-miR-26a-5p hsa-miR-27a-3p hsa-miR-27b-3p hsa-miR-3153 hsa-miR-3156-5p hsa-miR-320a-3p hsa-miR-335-5p hsa-miR-338-3p hsa-miR-338-5p hsa-miR-3529-5p hsa-miR-3681-3p hsa-miR-376c-3p hsa-miR-379-5p hsa-miR-3927-3p hsa-miR-4480 hsa-miR-4643 hsa-miR-4646-5p hsa-miR-466 hsa-miR-4668-5p hsa-miR-4789-3p hsa-miR-490-3p
hsa-miR-6733-5p hsa-miR-6739-5p hsa-miR-6742-3p hsa-miR-6783-3p hsa-miR-6795-3p hsa-miR-6826-3p hsa-miR-6831-5p hsa-miR-6852-5p hsa-miR-6887-3p hsa-miR-6888-3p hsa-miR-8063 hsa-miR-8083 hsa-miR-9-5p hsa-miR-939-3p hsa-miR-98-5p
